Organism: Rattus norvegicus
Source: Rat Genome Database disease ontology annotations
Evidence codes: ISO sequence orthology; ISS sequence or structural similarity

Genes annotated directly (3):
- Abcb6 (ATP binding cassette subfamily B member 6): ISO from ClinVar PMID:25741868
- Cpox (coproporphyrinogen oxidase): ISO from OMIM; ISO from ClinVar PMID:11309681; ISO from CTD PMID:11831056; 5 more
- Ndc1 (NDC1 transmembrane nucleoporin): ISO from ClinVar PMID:25741868

Disease: hereditary coproporphyria
An autosomal dominant porphyria that is due to a deficiency of COPROPORPHYRINOGEN OXIDASE in the LIVER, the sixth enzyme in the 8-enzyme biosynthetic pathway of HEME. Clinical features include both neurological symptoms and cutaneous lesions. Patients excrete increased levels of porphyrin precursors, 5-AMINOLEVULINATE and COPROPORPHYRINS.
Identifier: DOID:13269
Synonyms: coproporphyria; coproporphyrinogen oxidase deficiency; CPO deficiency; CPOX deficiency; CPOX-related condition; CPOX-related disorders
Parent terms: is a digenic disease; is a acute porphyria; is a Hepatic Porphyrias
Child terms with annotated genes: Harderoporphyria (1)
